# aeruginosa

Organism: Homo sapiens
Source: Harmonizome dataset GeneRIF Biological Term Annotations
Set type: biological term
Association: gene-biological term associations from literature-supported statements describing functions of genes
Measurement: association by literature curation

Genes (97):
ABCB1, BAX, BCL2, BDKRB1, BDKRB2, BPI, BPIFA1, C3, C4A, CALCA, CAMP, CASP3, CASP8, CASP9, CAV1, CCL20, CEBPB, CFH, CFHR1, CFTR, CRK, CXCL8, DCTN4, DEFA1, DEFA1B,
DEFA3, DEFB1, DEFB104A, DEFB104B, DEFB4A, DEFB4B, DUOX1, EGFR, ELANE, EZR, F2RL1, FAS, FCGR2A, FXYD3, GAPDH, GSTM1, GSTP1, HIF1A, HRG, IFNG, IL10, IL17A, IL1A, IL1B, IL33R,
ITGA5, ITGB1, KIF7, KLF2, KLF6, KLRK1, LTF, LYN, MAP3K8, MAPK14, MBL2, MIR155, MIR762, MRC1, MSN, MUC1, MUC7, MVP, NFKB1, NOS2, NOX1, NQO1, PI3, PLA2G4A, PLAU,
PLG, PON1, PON2, PPARG, PPIA, PTX3, RDX, RELA, RHEB, RNASE7, SERPINE1, SFTPA1, SFTPD, SOD1, STAT3, TLR2, TLR4, TLR5, TP53, TREM1, VEGFA, XIAP
